Gene group: Nascent polypeptide-associated complex beta subunits (NACB)
Species: Drosophila melanogaster
Database: FlyBase gene groups
Identifier: FBgg0001788
Parent terms: subgroup of Nascent polypeptide-associated complex subunits (NACS)

Members (7):
betaNACtes3 betaNACtes4 uncNacbeta betaNACtes6 betaNACtes1 betaNACtes2 bic
